# Dutasteride

Organism: Homo sapiens
Source: Harmonizome dataset DrugBank Drug Targets
Set type: drug
Association: protein-drug associations by manual literature curation
Measurement: association by literature curation

Finasteride in which the tert-butyl group is replaced by a 2,5-bis(trifluoromethyl)phenyl group. A synthetic 4-azasteroid, dutasteride is a selective inhibitor of both the type 1 and type 2 isoforms of steroid 5alpha-reductase, an intracellular enzyme that converts testosterone to 5alpha-dihydrotestosterone. Dutasteride is used for the treatment of symptomatic benign prostatic hyperplasia in men with an enlarged prostate gland. (Chemical Entities of Biological Interest Ontology, CHEBI_521033)

Genes (2):
SRD5A1 SRD5A2

Link: http://www.drugbank.ca/drugs/DB01126
